# abnormal bone mineralization

Organism: Mus musculus (genes given as human orthologs)
Source: Harmonizome dataset MPO Gene-Phenotype Associations
Set type: phenotype
Association: gene-phenotype associations from phenotyping studies of knockout mice
Measurement: association by various assays depending on phenotype

defect in the process by which minerals are deposited into bone (Mammalian Phenotype Ontology, MP_0002896)

Genes (118):
CRTAP, SIK3, EIF2AK3, SQSTM1, MMP14, IL10, LMNA, GLCE, CALCB, NOS2, COL12A1, PEX7, SP3, CEBPB, TRPC3, FAM117B, SBNO2, ATF4, TBX22, TNFAIP1, RUNX2, MIA3, FLNB, SATB2, PKD1,
RASSF2, ESR1, COL11A1, LRP5, CISD2, NPY2R, HOXC10, ISG15, CSF1R, PBX3, CASR, XYLB, NABP2, EGR2, CD68, DKK2, SOST, CAV1, DLX5, RHBDF2, SOX9, GC, TRIP11, COL1A2, CNOT3,
THRB, ROR2, ANKH, CRH, NOG, THRA, CST5, SOX5, ENPP1, PYY, CYP27B1, CTNNB1, MECOM, ALPL, PTH, PTH1R, RPS6KA3, CREB3L1, NOS3, SIN3B, SP7, SPP1, HS2ST1, COL1A1, ACAP3,
IBSP, ESR2, VDR, ID4, NFIX, PHOSPHO1, SLC20A1, MEPE, PRKAR1A, RGN, LRRK1, IHH, ZNF202, TNFRSF11A, AMER1, ANO6, GLI3, PKDCC, EBF1, TTLL4, CHUK, NELL1, GPRC6A, TNNT3, PHEX,
KCNJ16, NACA, PRLR, IRS1, CSF1, DDR1, RNF169, SOX11, INPP4B, STAG1, ACP2, ACP5, HSPG2, FIRRM, PTHLH, FZD9, SMPD3, FGF23

Link: http://www.informatics.jax.org/searches/Phat.cgi?id=MP:0002896
